Telomere Organization (GO:0032200)
Homo sapiens, Enrichr library GO Biological Process 2026

Set type: genes annotated to a Gene Ontology biological process
Resource: http://www.geneontology.org/

Genes (53):
DSP HUS1B H3-3A RAD52 ERCC4 STN1 TERT MUS81 APEX1 LTO1 RIF1 ATR TERF1 SP100 PTGES3 RTEL1 BLM PARP1 PARP3 H3C1 H4C1 TERF2IP CTC1 POT1 FBXO4
WRN HUS1 TINF2 MRE11 DNA2 XRCC6 XRCC5 RECQL4 ACD ZNF827 ATM RPA3 RPA2 HMBOX1 EME2 DCLRE1C TERF2 DCLRE1B PRKDC RAD50 LRRC34 NBN EME1 RAD51D NHEJ1
ZNF365 RPA1 DOT1L
